Gene list: GOMF_DNA_DNA_TETHERING_ACTIVITY
Species: Mus musculus
Database: MSigDB 2026.2.Mm, GO molecular function
Description: DNA-DNA tethering activity
Exact source: GO:0106260

Members (7):
Ahdc1 Ctcf Msl2 Pcbp2 Ruvbl2 Zic1 Zic2
